Organism: Homo sapiens
Source: miEAA, miRWalk GO mature

microRNAs (52):
hsa-let-7b-5p hsa-let-7e-5p hsa-miR-1-3p hsa-miR-100-5p hsa-miR-101-3p hsa-miR-124-3p hsa-miR-1260b hsa-miR-1296-5p hsa-miR-130b-3p hsa-miR-142-3p hsa-miR-145-5p hsa-miR-148a-3p hsa-miR-149-5p hsa-miR-155-5p hsa-miR-15a-5p hsa-miR-16-5p hsa-miR-17-5p hsa-miR-181a-3p hsa-miR-181a-5p hsa-miR-186-5p hsa-miR-18a-5p hsa-miR-192-5p hsa-miR-193b-3p hsa-miR-196a-5p hsa-miR-19a-3p
hsa-miR-19b-3p hsa-miR-205-5p hsa-miR-21-5p hsa-miR-215-5p hsa-miR-25-3p hsa-miR-26a-5p hsa-miR-26b-5p hsa-miR-301a-3p hsa-miR-30a-5p hsa-miR-30b-5p hsa-miR-30d-5p hsa-miR-320a-3p hsa-miR-324-3p hsa-miR-335-5p hsa-miR-375-3p hsa-miR-423-3p hsa-miR-484 hsa-miR-590-3p hsa-miR-615-3p hsa-miR-652-3p hsa-miR-7-5p hsa-miR-744-5p hsa-miR-769-3p hsa-miR-877-3p hsa-miR-92a-3p
hsa-miR-93-5p hsa-miR-96-5p

microRNA set: GO0005801 cis golgi network
